Organism: Rattus norvegicus
Source: Alliance of Genome Resources disease annotations
Evidence codes: IEA electronic annotation

Associated genes (2):
- Avp (arginine vasopressin): marker via orthology, IEA based on AVP (Hsa)
- Pomc (proopiomelanocortin): marker via orthology, IEA based on POMC (Hsa)

Disease: Wernicke-Korsakoff syndrome
A nutritional deficiency disease that is characterized by ophthalmoplegia, ataxia, change in mental status and acute onset of severe memory impairment without any dysfunction in intellectual abilities, and has material basis in thiamine deficiency.
Identifier: DOID:10915
Synonyms: alcohol-induced encephalopathy; Korsakoff's amnesic syndrome; Korsakoff's psychosis; Korsakoff's syndrome; Korsakoff Psychosis; Korsakoff syndrome
Parent terms: is a thiamine deficiency disease; is a Memory Disorders; is a Alcohol Amnestic Disorder
